# gastrulation

Organism: Canis lupus familiaris
Source: Gene Ontology annotations
Aspect: biological process
Evidence codes: IEA electronic annotation

A complex and coordinated series of cellular movements that occurs at the end of cleavage during embryonic development of most animals. The details of gastrulation vary from species to species, but usually result in the formation of the three primary germ layers, ectoderm, mesoderm and endoderm.

Genes annotated directly: involved in, IEA (4):
- LMBRD1 (LMBR1 domain containing 1)
- SMAD2 (SMAD family member 2)
- MESP1 (mesoderm posterior bHLH transcription factor 1)
- NR4A3 (nuclear receptor subfamily 4 group A member 3)

Further genes annotated to more specific terms (51):
- ATOH8 (atonal bHLH transcription factor 8)
- BMP4 (bone morphogenetic protein 4)
- COL12A1 (collagen type XII alpha 1 chain)
- COL4A2 (collagen type IV alpha 2 chain)
- COL6A1 (collagen type VI alpha 1 chain)
- COL8A1 (collagen type VIII alpha 1 chain)
- CRB2 (crumbs cell polarity complex component 2)
- CTR9 (CTR9 homolog, Paf1/RNA polymerase II complex component)
- DUSP1 (dual specificity phosphatase 1)
- DUSP2 (dual specificity phosphatase 2)
- DUSP4 (dual specificity phosphatase 4)
- DUSP5 (dual specificity phosphatase 5)
- EOMES (eomesodermin)
- FN1 (fibronectin 1)
- INHBA (inhibin subunit beta A)
- ITGA2 (integrin subunit alpha 2)
- ITGA3 (integrin subunit alpha 3)
- ITGA4 (integrin subunit alpha 4)
- ITGA5 (integrin subunit alpha 5)
- ITGA7 (integrin subunit alpha 7)
- ITGA8 (integrin subunit alpha 8)
- ITGAV (integrin subunit alpha V)
- ITGB5 (integrin subunit beta 5)
- KDM6B (lysine demethylase 6B)
- LAMA3 (laminin subunit alpha 3)
- LAMB3 (laminin subunit beta 3)
- LEO1 (LEO1 homolog, Paf1/RNA polymerase II complex component)
- LHX1 (LIM homeobox 1)
- MESP2 (mesoderm posterior bHLH transcription factor 2)
- MIXL1 (Mix paired-like homeobox)
- MMP14 (matrix metallopeptidase 14)
- MMP15 (matrix metallopeptidase 15)
- MMP2 (matrix metallopeptidase 2)
- MMP8 (matrix metallopeptidase 8)
- MMP9 (matrix metallopeptidase 9)
- MSGN1 (mesogenin 1)
- NODAL (nodal growth differentiation factor)
- NPHP3 (nephrocystin 3)
- PAF1 (PAF1 homolog, Paf1/RNA polymerase II complex component)
- PRICKLE1 (prickle planar cell polarity protein 1)
- RTF1 (RTF1 homolog, Paf1/RNA polymerase II complex component)
- SETD2 (SET domain containing 2, histone lysine methyltransferase)
- SIX2 (SIX homeobox 2)
- SNAI1 (snail family transcriptional repressor 1)
- SOX17 (SRY-box transcription factor 17)
- SOX7 (SRY-box transcription factor 7)
- TAF10 (TATA-box binding protein associated factor 10)
- TASOR (transcription activation suppressor)
- TBX19 (T-box transcription factor 19)
- TBXT (T-box transcription factor T)
- VTN (vitronectin)

Identifier: GO:0007369
Parent terms: is a embryonic morphogenesis
Child terms with annotated genes: gastrulation with mouth forming second (3); formation of primary germ layer (48); cell migration involved in gastrulation (1); convergent extension involved in gastrulation (1); mesodermal to mesenchymal transition involved in gastrulation (1)
